Organism: Homo sapiens
Source: Human Phenotype Ontology gene annotations

Genes with this phenotype in their diseases (3):
- FN1 (fibronectin 1): Spondylometaphyseal dysplasia, 'corner fracture' type (ORPHA:93315, occasional)
- PNPLA6 (patatin like domain 6, lysophospholipase): Laurence-Moon syndrome (ORPHA:2377, very frequent)
- COL2A1 (collagen type II alpha 1 chain): Spondylometaphyseal dysplasia, 'corner fracture' type (ORPHA:93315, occasional)

Further genes annotated to more specific terms (7):
KCTD1, KAT6A, RAB3GAP2, CHST3, B3GAT3, PIGK, PGM2L1

Phenotype: Abnormal antitragus morphology
An abnormality of the antitragus, which is a small tubercle opposite to the tragus of the ear. The antitragus and the tragus are separated by the intertragic notch.
Identifier: HP:0009896
Parent terms: is a Abnormal pinna morphology
Child terms with annotated genes: Prominent antitragus (6); Underdeveloped antitragus (1)
